# positive regulation of engulfment of apoptotic cell

Organism: Homo sapiens
Source: Gene Ontology annotations
Aspect: biological process
Evidence codes: IMP mutant phenotype; ISS sequence or structural similarity

Any process that activates or increases the frequency, rate or extent of engulfment of apoptotic cell.

Genes annotated directly (2):
- ABCA7 (ATP binding cassette subfamily A member 7): involved in, ISS
- TREM2 (triggering receptor expressed on myeloid cells 2): involved in, IMP PMID:24990881

Identifier: GO:1901076
Synonyms: positive regulation of engulfment of apoptotic cell corpse; positive regulation of engulfment of cell corpse; up regulation of engulfment of apoptotic cell; up regulation of engulfment of apoptotic cell corpse; up regulation of engulfment of cell corpse; up-regulation of engulfment of apoptotic cell
Parent terms: is a positive regulation of phagocytosis, engulfment; is a regulation of engulfment of apoptotic cell; is a positive regulation of apoptotic cell clearance
Regulates: positively regulates engulfment of apoptotic cell
